# growth hormone secreting pituitary adenoma 2

Organism: Homo sapiens
Source: Rat Genome Database disease ontology annotations
Evidence codes: IAGP association of genotype and phenotype

A growth hormone secreting pituitary adenoma characterized by adult-onset sporadic acromegaly and somatic somatotropinoma that has material basis in mutation in the GPR101 gene on chromosome Xq26.3.

Genes annotated directly (1):
- GPR101 (G protein-coupled receptor 101): IAGP from OMIM; IAGP from ClinVar PMID:25741868; IAGP from ClinVar PMID:25806920; 1 more

Identifier: DOID:0112007
Synonyms: ACROMEGALY DUE TO PITUITARY ADENOMA 2; GH-secreting pituitary adenoma 2; GPR101-RELATED CONDITION; PAGH2; PITA2; X-linked acromegaly
Parent terms: is a growth hormone secreting pituitary adenoma
